# super elongation complex

Organism: Schizosaccharomyces pombe
Source: Gene Ontology annotations
Aspect: cellular component
Evidence codes: IDA direct assay; IEA electronic annotation

A transcription elongation factor complex that increases the overall rate of RNA polymerase II transcription elongation by suppressing transient polymerase pausing. At minimum, the complex contains a transcription factor of the ELL family, an EAF protein, and an AFF family protein or distant relative and most likely also P-TEFb and AF9 or ENL. The complex is conserved from yeast to humans. In Schizosaccharomyces pombe it contains Ell1, Eaf1, and Ebp1, but it is absent from S. cerevisiae.

Genes annotated directly (3):
- eaf1 (RNA polymerase II transcription elongation factor Eaf1): part of, IDA PMID:17150956; IDA PMID:30102332; IEA
- ebp1 (protein Ebp1): part of, IDA PMID:30102332
- ell1 (RNA polymerase II transcription elongation factor Ell1): part of, IDA PMID:17150956; IDA PMID:30102332

Identifier: GO:0032783
Parent terms: is a transcription elongation factor complex
